# negative regulation of B cell receptor signaling pathway

Organism: Canis lupus familiaris
Source: Gene Ontology annotations
Aspect: biological process
Evidence codes: IBA biological aspect of ancestor; IEA electronic annotation

Any process that stops, prevents, or reduces the frequency, rate or extent of signaling pathways initiated by the cross-linking of an antigen receptor on a B cell.

Genes annotated directly (4):
- GPS2 (G protein pathway suppressor 2): involved in, IEA
- CD5 (CD5 molecule): involved in, IEA
- CD22 (CD22 molecule): involved in, IBA; IEA
- CD72 (CD72 molecule): involved in, IBA; IEA

Identifier: GO:0050859
Synonyms: down regulation of B cell receptor signaling pathway; down-regulation of B cell receptor signaling pathway; downregulation of B cell receptor signaling pathway; negative regulation of B cell receptor signalling pathway; negative regulation of B lymphocyte receptor signaling pathway; negative regulation of B lymphocyte receptor signalling pathway
Parent terms: is a regulation of B cell receptor signaling pathway; is a negative regulation of antigen receptor-mediated signaling pathway
Regulates: negatively regulates B cell receptor signaling pathway
